regardless
Homo sapiens, Harmonizome dataset GeneRIF Biological Term Annotations

Set type: biological term
Association: gene-biological term associations from literature-supported statements describing functions of genes
Measurement: association by literature curation

Genes (261):
IGF2BP3, FABP3, CPB2, PLA2G7, PRDX1, GHRL, FLT3, LMNB1, BRAF, F13A1, TP53, PADI4, CYP2C19, SOST, PDGFRB, CD38, PTP4A3, EGFR, ESR2, CD68, ZAP70, PLAG1, SOCS1, CCL11, WT1,
NAMPT, TH, MET, COL7A1, BRCA1, INHA, PLA2G1B, SHC1, NGF, HRAS, IGF1, GSTT1, PROC, RIGI, DRD2, SP4, VCAM1, ERBB2, MEFV, ENPP1, BIRC5, AVP, PDPK1, AS3MT, CLOCK,
VWF, GLUD1, CPT2, SULT1A1, APLN, TCL1A, IL10, NOS3, SLC6A4, CRP, ATXN3, CALCA, GGT1, CFTR, LMNA, FOS, TLR2, ABCB4, CXCL12, LIPE, CXCL10, MEST, MCAM, SLC45A3, MKI67,
SELP, ERCC1, AHSG, CD44, MTR, FGF23, MTNR1A, CD4, IL1RN, ADRB3, PPARG, NCOR2, DPP4, ERCC2, VAPB, GRN, APOL1, PLIN2, C4B, ANKK1, PGR, CD24, BAX, HLA-DRB1, HFE,
SOCS3, POLI, KIF21A, CYP1A1, MED12, RPS3, IL2RA, NQO1, SVEP1, BMAL1, HTR2A, IL18, CHMP2B, NHEJ1, EPHX1, HIF1A, CTNNB1, NR3C1, MIR34A, HSPA4, HSPA1A, NEWENTRY, EIF4EBP1, IL6, CDKN2A,
JAK2, IL7R, SMAD4, SERPINF1, FOSL2, NOD2, BRCA2, ALPL, DTYMK, RNASEL, FGFR3, CCL17, DTNBP1, NRG1, AHR, F2, RPL22, MYC, CDK4, PDGFRA, GGCT, PCDH19, NAT2, SEC63, XIST,
TERT, APOC3, RET, NES, MYOD1, ADRB2, IFNA2, VEGFD, LEP, GSTP1, IGFBP2, ABCA1, ITGB1, TNFRSF11B, HLA-A, HLA-DRB4, OGG1, NR1I2, KRAS, NOS2, UBE2G2, RASSF1, MIR126, SPP1, HLA-G,
FGF2, MCM2, SLC3A2, NPM1, MTOR, WNT4, ADIPOQ, APOE, BDNF, TIMP1, ID2, IGFBP5, UTS2, PON1, EDN3, DRD4, LPA, CEBPA, UCHL1, PTGS2, CDKL5, CARTPT, AKT1, NAIP, IFNL3,
CALR, LPL, GSTM1, SATB1, MDM2, RB1, HLA-DQB1, IL17A, ACE, VDR, TP63, PKM, ASCL1, PIK3CG, TPH1, MLLT10, TCF7L2, MTHFR, SLC12A6, SERPINA12, POLD3, KMT2A, OXTR, C4A, THBD,
PGF, REST, PER1, DKK1, PTPN6, PTEN, LHCGR, FSHR, PRRT2, PIK3CA, HAMP, HBA1, SERPINA1, KIT, CCL2, NFKB1, CCND1, MGP, CSF1R, TCERG1, HMGA2, PICALM, INS, NTHL1, AR,
CHEK2, ANKRD1, NEIL1, F5, BCL2L11, IKBKE, NPPB, PLIN1, CYP4A11, IGHV3-21, TTR
